Relations of Homo sapiens CASP12 in curated interaction databases, through Pathway Commons

CASP12 interacts with CASP9 (BioGRID) [PMID 12097332]; CFTR (IntAct) [PMID 31324722]; CRYAB (BioGRID) [PMID 23074197]; FICD (IntAct) [PMID 11943137]; HSPA5 (BioGRID) [PMID 11943137]; MAGEA3 (BioGRID) [PMID 12097332]; MYC (IntAct/BioGRID) [PMID 35140242]; MYCN (BioGRID) [PMID 35013218]; MYOD1 (IntAct/BioGRID) [PMID 35140242]; NOD2 (BioGRID) [PMID 18329614]; RIPK2 (BioGRID) [PMID 18329614]; RNF8 (BioGRID) [PMID 35831895]; STAT1 (IntAct/BioGRID) [PMID 35140242]; TRAF2 (BioGRID) [PMID 11278723]; TRIM23 (BioGRID) [PMID 35844135]; UBE2K (BioGRID) [PMID 18710920]; XIAP (BioGRID) [PMID 23074197].